Organism: Bos taurus
Source: Gene Ontology annotations
Aspect: biological process
Evidence codes: IEA electronic annotation; ISS sequence or structural similarity

Genes annotated directly (2):
- F3 (coagulation factor III, tissue factor): involved in, ISS
- IL1B (interleukin 1 beta): involved in, IEA

GO term: positive regulation of platelet-derived growth factor receptor signaling pathway
Any process that increases the frequency, rate or extent of the platelet-derived growth factor receptor signaling pathway.
Identifier: GO:0010641
Synonyms: positive regulation of platelet-derived growth factor receptor signalling pathway
Parent terms: is a positive regulation of signal transduction; is a regulation of platelet-derived growth factor receptor signaling pathway
Regulates: positively regulates platelet-derived growth factor receptor signaling pathway
